# regulation of neutrophil mediated cytotoxicity

Organism: Mus musculus
Source: Gene Ontology annotations
Aspect: biological process
Evidence codes: IDA direct assay

Any process that modulates the rate, frequency or extent of neutrophil mediated killing of a target cell, the directed killing of a target cell by a neutrophil.

Genes annotated directly (2):
- Dnase1 (deoxyribonuclease I): involved in, IDA PMID:29191910
- Dnase1l3 (deoxyribonuclease 1-like 3): involved in, IDA PMID:29191910

Further genes annotated to more specific terms (5):
Sell, Cxcl5, Arg1, F2rl1, Pomc

Identifier: GO:0070948
Synonyms: regulation of neutrophil mediated cell killing
Parent terms: is a regulation of leukocyte mediated cytotoxicity; is a regulation of myeloid leukocyte mediated immunity
Regulates: regulates neutrophil mediated cytotoxicity
Child terms with annotated genes: regulation of neutrophil mediated killing of symbiont cell (4); positive regulation of neutrophil mediated cytotoxicity (4)
